GO term: filamentous actin
Species: Drosophila melanogaster
Database: Gene Ontology annotations
Description: A two-stranded helical polymer of the protein actin.
Identifier: GO:0031941
Synonyms: F-actin
Parent terms: is a protein-containing complex; part of actin filament
Aspect: cellular component
Evidence codes: IBA biological aspect of ancestor

Genes annotated directly: part of, IBA (5):
CG42319 spdi Zasp52 Zasp66 Zasp67
